# IgE levels

Organism: Homo sapiens
Source: Harmonizome dataset GWAS Catalog SNP-Phenotype Associations
Set type: phenotype
Association: gene-phenotype associations by manual GWAS curation
Measurement: genetic association by data aggregation from genome-wide association and other genetic association studies

A serum immunoglobulin E measurement is the measurement of the IgE antibody isotype produced by plasma cells in response to an immunogen and which function as antibodies, measured in serum. IgE's main function is immunity to parasites such as parasitic worms and it plays an essential role in the allergy disorder, and is especially associated with type I hypersensitivity. (Experimental Factor Ontology, EFO_0004579)

Genes (9):
- FCER1A (Fc epsilon receptor Ia)
- IL13 (interleukin 13)
- ACKR1 (atypical chemokine receptor 1 (Duffy blood group))
- RAD50 (RAD50 double strand break repair protein)
- IL4R (interleukin 4 receptor)
- LINC00299 (long independently transcribed non-coding RNA 299)
- WWP2 (WW domain containing E3 ubiquitin protein ligase 2)
- LPP (LIM domain containing preferred translocation partner in lipoma)
- SUCLG2 (succinate-CoA ligase GDP-forming subunit beta)

Link: https://www.ebi.ac.uk/gwas/search?query=IgE levels
